EDA (Homo sapiens): relations recorded in MSigDB transcription factor motif sets

EDA has its expression controlled by CDC5L; FOXA1; FOXO4; GATA1; GATA6; GTF3A; HNF1A; IRF1; LEF1; LHX3; LMO2; MEIS1; MYOD1; MYOG; PAX2; PAX4; POU2F1; SMAD3; SOX9; SP1; STAT5A; TFAP2C; TFCP2; VSX1; ZHX2.